Set: PMC4860404-Table5.XLSX-MR 1dpi-Table S5-3 DEG Specific For Mouse Rat SCI At 1 Dpi Potentially Regulated By Nfic And Tead4 NR3C2
Species: Homo sapiens
Database: Enrichr library Rummagene transcription factors
Study: PMC4860404
Set type: gene sets mined from supplementary tables of open-access papers
Resource: https://rummagene.com/

Genes (31):
LGALS1, CAV1, LTBP1, CD44, ZYX, GADD45A, CORO1C, TNFRSF12A, DGKB, NEK6, S100A10, TGM2, RUNX1T1, NT5E, TGFBI, COTL1, PXN, PADI2, ITGB2, PPP2R2B, TRIM25, PLEKHO1, IER3, VIM, AXL,
INA, CCN2, MAP2K3, DAP, RAPGEF5, BHLHE40
